Organism: Mus musculus
Source: TFLink, small-scale evidence

Targets (4):
- Acta2 (actin alpha 2, smooth muscle, aorta): chromatin immunoprecipitation assay, inferred by curator [GTRD, TRRUST]; PMID 29087512, 17823374, 27924024
- Fgfr4 (fibroblast growth factor receptor 4): inferred by curator [TRRUST]; PMID 16267055, 29087512
- Ppp1r16a (protein phosphatase 1, regulatory subunit 16A): chromatin immunoprecipitation assay, inferred by curator [GTRD, TRRUST]; PMID 29087512, 27924024, 15520314
- Vegfb (vascular endothelial growth factor B): chromatin immunoprecipitation assay, inferred by curator [GTRD, TRRUST]; PMID 29087512, 27924024, 21169295

Transcription factor: Tead4 (TEA domain family member 4)
